Gene list: MAP3K3
Species: Homo sapiens
Database: Harmonizome dataset PhosphoSitePlus Substrates of Kinases
Description: mitogen-activated protein kinase kinase kinase 3. This gene product is a 626-amino acid polypeptide that is 96.5% identical to mouse Mekk3. Its catalytic domain is closely related to those of several other kinases, including mouse Mekk2, tobacco NPK, and yeast Ste11. Northern blot analysis revealed a 4.6-kb transcript that appears to be ubiquitously expressed. This protein directly regulates the stress-activated protein kinase (SAPK) and extracellular signal-regulated protein kinase (ERK) pathways by activating SEK and MEK1/2 respectively; it does not regulate the p38 pathway. In cotransfection assays, it enhanced transcription from a nuclear factor kappa-B (NFKB)-dependent reporter gene, consistent with a role in the SAPK pathway. Alternatively spliced transcript variants encoding distinct isoforms have been observed. [provided by RefSeq, Jul 2008] (NCBI Entrez Gene Database, 4215)
Link: http://www.ncbi.nlm.nih.gov/gene/4215
Set type: kinase
Association: substrate-kinase associations from low-throughput or high-throughput phosphoproteomics data
Measurement: association by data aggregation

Genes (3):
- MAP2K3 (mitogen-activated protein kinase kinase 3)
- RCAN1 (regulator of calcineurin 1)
- RIPK4 (receptor interacting serine/threonine kinase 4)
